lateral parabrachial nucleus
Mus musculus (genes given as human orthologs), Harmonizome dataset Allen Brain Atlas Adult Mouse Brain Tissue Gene Expression Profiles

The lateral parabrachial nucleus induces thirst by stimulating the median preoptic nucleus. It gets its name from its location relative to the superior cerebellar peduncles, which is also known as the 'brachia conjunctiva'. [WP,unvetted]. (Uber Anatomy Ontology, UBERON_0003007)

Set type: tissue
Association: gene-tissue associations by differential expression of gene across tissues
Measurement: gene expression by in situ hybridization

High expression (451):
WDR54, EIF2AK2, TAMM41, GJA5, RPGRIP1L, ZCCHC4, HTRA4, CLEC4M, PPP2R5B, OAS2, HIGD1A, ERH, DRD5, TMEM150B, IFTAP, LILRB4, ITIH4, MCOLN3, FIRRM, PLPP4, ME1, NSUN4, TBP, NFE2L3, MMS22L,
KRT39, SALL2, CCDC6, PTH, FCHSD1, SPATS1, ADNP, AGK, ROBO3, ADORA3, TSPO2, PHTF1, APOH, NOP14, DNTTIP1, KRT40, PCGF3, NAP1L5, FAM221B, ERRFI1, RHOBTB1, CRYGB, RC3H1, IL40, PARD3B,
PXK, SOCS5, SIMC1, SMARCAL1, METTL16, KCNK5, UPK2, SF3B4, ELP5, ZKSCAN1, SCRG1, STAG2, ZNF449, MGAT4C, ZBTB44, KLK10, CIMIP4, CALCB, TBC1D15, ZMAT1, JMJD6, C5AR2, IL10RA, ATXN7, UPK1A,
MADD, ZNF335, NUDT2, OPTC, FTO, MAP7D3, CCT8L2, TMX4, TM9SF2, ENPP4, FKBP8, RCE1, PSIP1, TCF7L1, VSX1, COXFA4L2, GJD3, DNAJC12, CENPC, RIPOR3, PTPN21, CYB5R2, TOP1MT, RBM8A, GPR68,
TNNI3, NUP210L, DTNB, MAGEE2, C3AR1, GPR39, SQLE, MAGEA10, PCYT2, AP5Z1, BRMS1, KANSL3, NCAM1, RARS2, FARSA, CFAP184, MIPOL1, RERE, ZNF526, UBD, ATP9A, ZNF646, FBXO24, OR51I1, FABP2,
WDFY2, FXN, ZMYM1, HMGXB4, ARMCX1, S100A3, RUNDC3B, ARHGDIB, KLHL1, OTUD6B, OR2AG1, PTPRE, IRX3, NAE1, LOC100129924, S100A1, SPDEF, WTAP, RPS20, PARP12, SARNP, TREML1, PCED1A, CLDN17, LPCAT2,
KRT79, ABCC10, LRRC75B, WNK4, CDK6, TUBE1, OR5AR1, SEM1, TRIM14, ZNF266, GIGYF2, BCLAF1, PHF12, CCPG1, BEGAIN, TMX3, TRPM8, SLC35E1, ENAM, FLYWCH1, ZNF219, ANKRD16, CLCA4, CXXC4, MOCS3,
RECQL, SLC6A17, SNRPD1, ST8SIA2, LTBP1, CFAP410, PCDHB3, CPM, FOXP3, NSUN3, ERI2, RNF25, CDX4, B3GALNT2, EIF3E, POLR3D, PRR5L, TJP2, POF1B, NOL9, CTR9, POU4F2, AIRIM, MSANTD1, SPATS2L,
ARL4C, POR, ANKDD1B, RSBN1, ZMIZ1, CXCR3, SPATA46, SYT5, DCAF15, FBXL2, PCDHGA8, POLG2, TMEM222, MS4A1, RICTOR, RANBP6, VPS37D, ETFBKMT, SLC35D3, PFKFB2, TIGD5, IRX4, MEX3C, ITPRID1, SERPINE1,
ACOT2, NFAT5, CFL1, EXPH5, NHLRC3, PIK3R2, THRAP3, KRT26, SVEP1, PCP2, HERPUD2, CEP57L1, FAM32A, HBEGF, PROX2, RBM12, SLC26A3, PRKG1, FCHSD2, TSKS, CPVL, FMO2, DGKZ, KLF8, SH3TC2,
ZNF569, MAF1, PNCK, ST8SIA6, ITPRIPL2, DHRS1, ARPC5L, CEP295, ZNF551, HMCN1, NR6A1, ZNF212, KLF11, PNN, GNG13, PTOV1, C8A, NTAN1, TRADD, TMEM91, CCDC171, MTA3, CADM3, SLC9A3, CSF3R,
CBLN1, ZFYVE1, PAM, DIPK2A, WDR59, CPXM2, PCDHGB5, ETF1, SRGAP2, KMO, ATP1B2, PDZK1, PRR29, NEUROD1, ASRGL1, FHIT, EIF4E, GFI1, PPP1R18, POLR3GL, SOCS4, TREH, REV1, RHBDL2, DDX17,
CR1L, SYNDIG1, LRRC24, CEP295NL, OTOP3, VTN, PLA2G2F, SETD1A, PRPF8, FOXR2, PXN, RRN3, MAX, EPB41L4A, ADAMTS2, TMEM132C, LRIF1, CEP76, SAFB2, FKBP10, GEMIN8, PTPRC, BLNK, RAMAC, SMG1,
FAIM, TPRG1L, RWDD1, GPANK1, GSC, NYAP1, EMID1, PBX3, EPC2, WDR41, ITGA9, RHPN2, SAT1, SMAD2, FAM107A, PTHLH, OSER1, GPR63, BANF1, EN2, RAD54B, SMIM1, RND3, RRP1B, SPATA22,
ALDH1A2, TTLL5, GAREM2, LALBA, PRKAA1, APOOL, ODF2, CAVIN3, PPP1R3G, THOC1, PCDHGC4, NOG, CRTAM, CWF19L2, CCDC63, APPL2, SLC1A6, WFDC8, DDX6, CITED1, ATP2A3, TARDBP, B3GNT5, GCM1, ORAI3,
BCAS1, MRFAP1, HDAC2, PDRG1, CITED2, RERG, TSC1, SOS1, PHACTR3, POGK, C6orf136, NKAIN1, CD300A, MS4A3, TRPC3, SLC22A4, C5orf46, CFAP20, COMMD7, MTUS1, P2RY13, GRID2, ST3GAL2, DGKK, UTP11,
LOC100507656, CCSER2, LYPD5, MYORG, C1orf21, SGF29, HIBCH, RASA3, COL18A1, RPS4Y1, FGF7, PKMYT1, GJB5, CEP290, XAF1, TIMP4, UPP2, PLIN3, ANAPC11, RNF19B, GSKIP, UEVLD, CYP20A1, TERF2IP, PITPNM1,
RAB9B, RPS8, LILRA5, PSPC1, ATP2B3, SPIDR, DIDO1, GLP2R, PTPMT1, HBP1, FAM78B, ARFGEF2, STK17B, STAC, DMRTC2, ZNF583, TMEM174, MYF6, ATN1, GALNT5, FMOD, TBC1D22B, BMPR1A, IL25, ELL,
RPS6KA1

Low expression (323):
CLEC4G, WDR74, SLC25A32, REC114, SCN7A, TLR9, NKAIN2, KCNH6, ANKRD28, IL12RB1, FARS2, GP6, HSF2, OR2T6, WDR86, COQ8B, SSPN, RNF186, QPRT, CD46, MUSK, COMMD3-BMI1, ALKBH3, CASP8AP2, C12orf60,
AZIN1, MAPK1IP1L, UTP18, LTF, CCDC182, MKRN1, SLC26A2, GEMIN5, TMEM161B, NEK8, OR4M1, PCDH9, TIMM22, BTK, PPP1CA, CYTH2, VKORC1, GUCY2C, MICU2, PIK3C2A, OR4C45, MRPS23, SOCS6, GRHL2, TRAK2,
EXOC7, ATP6V1E1, SHMT1, COP1, NEK5, CCDC78, OR6F1, MCM2, IBA57, AP1G1, RIOK1, FOXG1, CENPO, RPS6KA2, TAPBPL, LRRC57, C10orf62, TIPARP, SLC35B3, RSPH3, F13A1, PRPSAP1, DAPL1, POLR3C, MAGT1,
CEP70, PLAC1, BBOX1, ZDHHC4, C14orf39, EFCAB7, HEBP2, PELI1, PPP1R9A, FAM53A, DPYD, OR56A3, ARTN, TBC1D32, L3HYPDH, ALDH1B1, KPRP, RAB11FIP3, FANCB, PRPH2, EXOSC2, LYPLAL1, CCNB2, EMILIN3, PRRX1,
ANGEL2, UGT3A1, LYPD3, KCNK7, PPIH, SEC16A, KLHL34, CCDC180, PLEKHM1, FLRT1, TMEM160, PIK3R4, AP3B1, CXCL6, ZC2HC1B, SIM1, DRC9, NDUFA7, ADRA2B, ROS1, GAS2L1, SURF6, GALC, TBC1D2B, ABHD14A,
VPS54, BAIAP2L2, BCAT2, GRK4, SPEF1, ETNK2, KDF1, SLC4A1, MTMR10, HSD17B14, ALOX12B, FZD2, SULT1C2, BACH2, DNAH2, SPATA7, DNAJC17, GLMP, TMEM248, CD5L, METTL18, C10orf71, FREY1, PLA2G4A, PLA1A,
GPR142, ADAM17, SNRPD2, SERINC4, SLC25A44, PRKCB, COPS7A, MARCO, NFATC2IP, CIMAP1C, NCOA2, CTBP1, RPAP3, BMP3, GUCY1B1, CETN3, MAPK1, CNGA1, ST3GAL1, CCDC185, TAF7L, CADM2, RBM45, RAB29, CCNJ,
CTSS, APCS, ACOT8, UQCRC1, RNF2, IFIT1B, IMPG1, FSCN1, POGLUT2, NEURL4, NDUFS3, VPS4A, TMEM38B, SIDT1, TNR, SCNN1G, CCDC134, MORN3, ARL6, TEX36, RAMP1, ABCB4, DCP1B, CCT6B, PGPEP1L,
RCC1L, TMEM38A, KIF21B, DCX, BEND3, HDGFL2, GALNT16, KRTCAP2, JMJD4, RFX3, ASB14, TTLL10, PTGS2, PCGF1, CXCL16, EIF4ENIF1, XKR5, PITX3, SYCE3, IL18BP, SPATA31G1, ANXA13, CLCC1, MOS, CLEC4D,
ZNF605, ZC3H12B, TFAP2D, ZNF790, LSM10, TMEM183A, PTGR1, RD3, OR8D4, OR2T8, PNLIPRP1, MIOS, CRABP2, NPAT, HMGXB3, TNPO3, ARHGAP30, POLD2, LIG4, ZNF395, MIB1, SHC1, TMEM232, TGM6, FJX1,
B3GALT1, RRAS2, KLRG1, MCM8, FILIP1, DDIT4L, ZBED3, ADAMTS6, GATA5, ENTPD5, TMEM237, HYCC1, CYP17A1, H3C15, HSD17B10, CSPP1, TRMT1L, TEX46, TXN2, EBP, PUS10, LANCL2, PIGF, MCRS1, ALG9,
SLC22A23, TAB2, CRACR2A, UTP4, ARSJ, KIF18A, TTC38, MTMR6, MYO3B, SLCO6A1, SLC16A3, TRIM27, NANOS2, NFATC1, OR10Q1, MYPN, NAA60, SERP1, RFX2, ITGA1, ARL14, ANAPC13, RNF135, DDN, MIER2,
SLC25A17, MEIG1, TNFSF8, OLA1, CMPK1, HS2ST1, ODAM, TNFSF15, ZNF507, ZW10, SECTM1, PRELID2, FERMT2, IL34, PSMA1, ZNF623, CUL5, VWA3A, ATP8B2, CPA5, VRTN, ZNF428, IDH3A
